negative regulation of caveolin-mediated endocytosis
Gallus gallus, Gene Ontology annotations

Any process that stops, prevents or reduces the frequency, rate or extent of caveolin-mediated endocytosis.

Identifier: GO:2001287
Synonyms: negative regulation of caveolae-dependent endocytosis; negative regulation of caveolae-mediated endocytosis; negative regulation of caveolin-dependent endocytosis
Parent terms: is a negative regulation of endocytosis; is a regulation of caveolin-mediated endocytosis
Regulates: negatively regulates caveolin-mediated endocytosis
Aspect: biological process
Evidence codes: IBA biological aspect of ancestor; IEA electronic annotation

Genes annotated directly (2):
- PROM2 (prominin 2): involved in, IEA
- UNC119 (unc-119 lipid binding chaperone): involved in, IBA; IEA
